microRNA set: C2orf48
Species: Homo sapiens
Database: miEAA, miRTarBase mature

microRNAs (52):
- hsa-miR-6759-3p
- hsa-miR-1233-3p
- hsa-miR-3664-3p
- hsa-miR-6884-5p
- hsa-miR-6826-3p
- hsa-miR-642a-5p
- hsa-miR-4722-5p
- hsa-miR-3183
- hsa-miR-6749-3p
- hsa-miR-6840-3p
- hsa-miR-6894-5p
- hsa-miR-940
- hsa-miR-532-3p
- hsa-miR-6791-5p
- hsa-miR-5690
- hsa-miR-6807-5p
- hsa-miR-4478
- hsa-miR-4711-3p
- hsa-miR-665
- hsa-miR-4655-3p
- hsa-miR-4649-3p
- hsa-miR-4308
- hsa-miR-485-5p
- hsa-miR-6868-3p
- hsa-miR-4768-3p
- hsa-miR-1-3p
- hsa-miR-6803-3p
- hsa-miR-1225-3p
- hsa-miR-3667-3p
- hsa-miR-411-5p
- hsa-miR-4469
- hsa-miR-512-5p
- hsa-miR-4695-5p
- hsa-miR-6808-5p
- hsa-miR-6769b-3p
- hsa-miR-8067
- hsa-miR-6892-3p
- hsa-miR-1260a
- hsa-miR-6734-3p
- hsa-miR-4661-3p
- hsa-miR-6508-5p
- hsa-miR-510-5p
- hsa-miR-2276-5p
- hsa-miR-7160-5p
- hsa-miR-1260b
- hsa-miR-3929
- hsa-miR-1827
- hsa-miR-4723-3p
- hsa-miR-1237-3p
- hsa-miR-4292
- hsa-miR-4433a-3p
- hsa-miR-6893-5p
